# tight junction

Organism: Homo sapiens
Source: miEAA, miRPathDB GO Cellular component mature

microRNAs (3):
- hsa-miR-7706
- hsa-miR-155-5p
- hsa-miR-135b-5p
